Compound: PD227188
Species: Homo sapiens
Database: Probes & Drugs

Targets (4):
- ALDOA (aldolase, fructose-bisphosphate A): biochemical pActivity 4.5
- AMPC: biochemical pActivity 4.6
- FBXO3 (F-box protein 3): biochemical pActivity 4.72
- RORC (RAR related orphan receptor C): biochemical pActivity 5.05
